microRNA set: SEL1L
Species: Homo sapiens
Database: miEAA, NPInter mature

microRNAs (80):
- hsa-miR-101-3p
- hsa-miR-103a-2-5p
- hsa-miR-105-3p
- hsa-miR-122-3p
- hsa-miR-125b-2-3p
- hsa-miR-1275
- hsa-miR-1278
- hsa-miR-135a-5p
- hsa-miR-135b-3p
- hsa-miR-143-3p
- hsa-miR-144-3p
- hsa-miR-185-3p
- hsa-miR-186-3p
- hsa-miR-188-3p
- hsa-miR-19a-3p
- hsa-miR-19b-1-5p
- hsa-miR-203a-3p
- hsa-miR-204-5p
- hsa-miR-205-3p
- hsa-miR-2053
- hsa-miR-2054
- hsa-miR-20a-3p
- hsa-miR-211-5p
- hsa-miR-2113
- hsa-miR-217-5p
- hsa-miR-221-3p
- hsa-miR-26a-2-3p
- hsa-miR-29a-3p
- hsa-miR-302b-3p
- hsa-miR-31-3p
- hsa-miR-3123
- hsa-miR-3128
- hsa-miR-3138
- hsa-miR-3144-3p
- hsa-miR-3145-3p
- hsa-miR-3154
- hsa-miR-3163
- hsa-miR-3166
- hsa-miR-3168
- hsa-miR-330-3p
- hsa-miR-337-3p
- hsa-miR-363-3p
- hsa-miR-371a-3p
- hsa-miR-379-3p
- hsa-miR-412-3p
- hsa-miR-4254
- hsa-miR-4257
- hsa-miR-4287
- hsa-miR-4306
- hsa-miR-4311
- hsa-miR-466
- hsa-miR-493-3p
- hsa-miR-509-3-5p
- hsa-miR-509-3p
- hsa-miR-513a-3p
- hsa-miR-513b-5p
- hsa-miR-518a-3p
- hsa-miR-527
- hsa-miR-548a-5p
- hsa-miR-548b-3p
- hsa-miR-548c-3p
- hsa-miR-548d-3p
- hsa-miR-548h-5p
- hsa-miR-548i
- hsa-miR-548j-5p
- hsa-miR-548m
- hsa-miR-548p
- hsa-miR-548w
- hsa-miR-551b-3p
- hsa-miR-559
- hsa-miR-576-3p
- hsa-miR-578
- hsa-miR-590-3p
- hsa-miR-606
- hsa-miR-618
- hsa-miR-650
- hsa-miR-656-3p
- hsa-miR-6807-3p
- hsa-miR-7-1-3p
- hsa-miR-7-2-3p
